Organism: Drosophila melanogaster
Source: Alliance of Genome Resources disease annotations
Evidence codes: IEA electronic annotation

Associated genes (1):
- Tcs1 (Threonyl-carbamoyl synthesis 1): implicated via orthology, IEA based on YRDC (Hsa)

Disease: Galloway-Mowat syndrome 10
A Galloway-Mowat syndrome characterized by onset of symptoms soon after birth that has material basis in homozygous or compound heterozygous mutation in the YRDC gene on chromosome 1p34.
Identifier: DOID:0061293
Synonyms: GAMOS10; YRDC-RELATED CONDITION
Parent terms: is a autosomal recessive disease; is a Galloway-Mowat syndrome
